Compounds and their targets, Probes & Drugs
Organism: Homo sapiens

PD230721: THRB (biochemical pActivity 7.45)
PD233471: THRB (biochemical pActivity 7.45)
PD228610: THRB (biochemical pActivity 7.45); MAPT (biochemical pActivity 4.4)
PD230983: THRB (biochemical pActivity 7.45); MAPT (biochemical pActivity 4.4)
PD226915: THRB (biochemical pActivity 7.45); POLB (biochemical pActivity 4.5)
PD227013: THRB (biochemical pActivity 7.5)
PD231941: THRB (biochemical pActivity 7.5)
PD230071: THRB (biochemical pActivity 7.5); MAPT (biochemical pActivity 5.4)
PD228320: THRB (biochemical pActivity 7.5); MAPT (biochemical pActivity 6.1)
PD226478: THRB (biochemical pActivity 7.55)
PD227200: THRB (biochemical pActivity 7.55)
PD227364: THRB (biochemical pActivity 7.55)
PD229588: THRB (biochemical pActivity 7.55)
PD233496: THRB (biochemical pActivity 7.55); MAPT (biochemical pActivity 5.62)
PD227193: THRB (biochemical pActivity 7.6); MAPT (biochemical pActivity 5.05)
PD228020: THRB (biochemical pActivity 7.65)
PD231491: THRB (biochemical pActivity 7.8); MAPT (biochemical pActivity 5.3); LMNA (biochemical pActivity 4.45)
PD229738: THRB (biochemical pActivity 7.95); LMNA (biochemical pActivity 8.55)
inosine: THRB (biochemical pActivity 8.0); FFP (biochemical pActivity 4.05)
PD228690: THRB (biochemical pActivity 8.0); TP53 (biochemical pActivity 5.45)
PD234005: THRB (biochemical pActivity 8.05); MAPT (biochemical pActivity 5.3)
PD228840: THRB (biochemical pActivity 8.05); TGR (biochemical pActivity 4.4)
PD231458: THRB (biochemical pActivity 8.1)
PD233382: THRB (biochemical pActivity 8.1)
PAR4 (1-6) (human): THRB (biochemical pActivity 8.15)
PD226046: THRB (biochemical pActivity 8.15)
PD230715: THRB (biochemical pActivity 8.15)
PD233859: THRB (biochemical pActivity 8.2)
PD227345: THRB (biochemical pActivity 8.55)
PD227583: THRB (biochemical pActivity 8.55)
PD232357: THRB (biochemical pActivity 8.55)
PD231164: THRB (biochemical pActivity 8.55); FTL (biochemical pActivity 4.6); LMNA (biochemical pActivity 4.9)
PD233146: THRB (biochemical pActivity 8.55); MAPT (biochemical pActivity 5.55)
PD230551: THRB (biochemical pActivity 8.55); TGR (biochemical pActivity 4.45)
PD229900: THRB (biochemical pActivity 8.66); GAA (biochemical pActivity 5.2)
PD228158: THRB (biochemical pActivity 8.66); MAPT (biochemical pActivity 4.95)
PD228244: THRB (biochemical pActivity 8.74)
PD232065: THRB (biochemical pActivity 8.89)
PD229386: THRB (biochemical pActivity 8.96)
PD232830: THRB (biochemical pActivity 9.0)
